Set: gastrointestinal tract
Species: Homo sapiens
Database: Harmonizome dataset TISSUES Experimental Tissue Protein Expression Evidence Scores
Description: The gastrointestinal tract includes both stomach and intestine. (BRENDA Tissue and Enzyme Source Ontology, BTO_0000511)
Set type: tissue
Association: protein-tissue associations by integrating evidence from experimental studies
Measurement: association by data aggregation

Genes (1645):
DDI1, EEF1A1, NRIP1, HSPG2, CEBPB, BFAR, SPTBN2, SPTBN1, APOB, TAF1, FLNC, NUMA1, GPI, NHERF4, CCNB3, NCF1, AHNAK, ERGIC3, CALM2, CALM3, CALM1, TAGLN, RPL12, ENO1, GHITM,
RPL18A, NUCKS1, XRCC6, FTL, REG1A, SERPINB6, HLA-B, HLA-A, ACTN1, ACTN4, EZR, GDI2, LGMN, TUBA1C, TUBA1B, CALR, NFYC, CCNI2, DCN, RFPL4A, CD24, CKMT1B, YBX1, STIP1, NCOA1,
UBA52, MESD, HNRNPA1, HSPD1, TPI1, CTSA, CTSB, CTSD, CTSS, UBA1, LYZ, NACA, CHCHD2, RPL7A, CDH17, DEFA5, STRAP, CNBP, YWHAQ, YWHAB, YWHAE, RPSA2, PPIB, PPIA, RRM2,
RAN, HLA-DQA1, XBP1, FDFT1, IGF2, COL1A2, EPCAM, DDX24, RPL37A, FOS, FOXRED2, MUC13, MUC12, RPS24, RPS20, TMBIM6, TMBIM1, DRD4, TMSB4X, WDR1, PGK1, CKAP2, OS9, TMED4, HNRNPK,
HNRNPC, HNRNPF, CD59, GARS1, EWSR1, OAZ1, EEF1G, EEF1D, RPL8, RPL9, RPL6, RPL4, RPL5, RPL3, SCD, ITM2C, RPL7, IGHG1, WDR45, PTGES3, LCN2, EPRS1, NOP53, ADAMDEC1, HSPA1A,
LAPTM4A, PRSS8, RACK1, FHL1, FTH1, S100A11, FLNA, PRKCSH, TUBB, HDAC1, PI4KAP2, CTNNA1, PTTG1IP, B2M, PSAP, APP, IGFBP3, IGFBP4, TXNIP, CLIC1, BRD2, SRRM2, H3-3B, H3-3A, ATP5F1A,
LMNA, PDCL3, KRT8, UBE2D3, LGALS3BP, ACADVL, SKAP2, DES, ATP5F1B, NHERF1, KRT19, KRT18, FUS, IGHV1-69, KPNA2, HSPB1, PEDS1, HDLBP, TMEM59, GMDS, LSR, PRPF8, CD177, TMSB10, QSOX1,
AGR2, TRIM28, MYL12A, NAP1L1, CANX, AHCY, DDX5, HLA-C, SLC7A5, HLA-E, ARMH4, DDX39B, ACTB, NOP56, SHMT2, WARS1, NPAS2, UBB, UBC, DAZAP2, TNFRSF10B, CLCA1, APOL1, OGA, PKM,
LAMP1, ASAH1, NONO, EIF3C, EIF3D, PTBP1, TICAM2, TKT, BTF3, EIF3CL, CCNC, GSTP1, SDHA, CAPZB, HMGB1, EIF3H, EIF3L, EIF3B, EIF3F, ANXA1, ANXA2, PYGB, BCAP31, PFN1, CALD1,
FLNB, RAB7A, PSEN1, SELENBP1, SNX17, SMTN, SPINT2, EEF1B2, SPARC, PRDX1, ALDH1A1, FXYD3, RHOA, EIF2S2, IGHA1, TLN1, RPL37, RPL31, PHB1, P4HB, STEAP2, IGLC1, MYL6, MYLK, GORASP2,
SURF4, ASNS, ASS1, GRN, ATP1A1, RAC1, VCL, VCP, LGALS4, JCHAIN, CAP1, HSP90B1, HLA-DRB1, FN1, GNAS, UBE2I, C1S, EIF1, S100A6, LUM, RPS3A, DDOST, HMGN2, PLP2, MDM2,
CD63, GANAB, CD74, NQO1, SHISA5, TPM2, TPM1, PERP, GAPDH, SLC3A2, EIF4G2, EIF4G1, TACC2, RPL32, RPL30, ATF4, RPL23A, BSG, HERPUD1, TSC22D1, CA2, EIF5, RBM6, RBMX, FBLN1,
TGFBI, YWHAZ, CCT8, CCT3, CCT7, CCT5, ATP1B1, RPL27A, PGAM1, HMGA1, MLEC, CNN1, OLFM4, RPL13A, RPLP2, RPLP1, RPLP0, LRRC37B, MUC5B, CCN2, HADHB, HADHA, MCM7, SQSTM1, FCGBP,
LASP1, MDH2, KRT20, CAPNS1, TM4SF1, SLC25A3, KPNB1, HUWE1, PDIA6, PDIA4, PDIA3, CD164, MUC2, MUC1, DDX41, EPS8L3, TXNDC5, ARPC1A, FUCA1, ACTG1, ACTG2, SNORA29, ZNF207, IDH2, RPS15A,
QARS, SLC26A3, NPM1, SERP1, CDH1, RPL41, SLC5A6, RNF213, SARAF, ST14, SEC23IP, CSRP1, RBM12, MVP, BCAR1, CD99, MAL2, CD9, ELF3, LDHA, LDHB, CFL1, SERPINH1, STK40, UQCRC2,
UQCRC1, NDRG1, SRSF2, PIGR, PIGT, NUCLEOLIN, ARHGDIA, CES2, FAM3D, RPL36A, SPDYE3, SNRPB, REG3A, EEF2, PYCR1, LIPF, LCMT2, PTGFRN, REG4, RPS13, RPS11, RPS10, RPS17, RPS16, RPS14,
RPS19, RPS18, EIF4A1, EIF4A2, CLDN3, CLDN4, SNX22, TNFRSF1A, VIM, AP2M1, CSDE1, COL1A1, ARF1, ARF4, CD44, CD46, SMARCA5, COL6A3, CKB, ANXA11, HSP90AB1, IGLJ3, SUMO2, MIR1244-1, RPL14,
RPL15, RPL17, RPL10, RPL11, RPL13, RPL18, RPL19, MORF4L2, SAT1, GDF15, MYH11, PPP2R1A, PGC, A2M, HNRNPA2B1, C1QL3, MARS1, SPARCL1, GKN1, GSS, GSN, PABPC1, ID1, PGA3, PGA4,
PPP1CA, DDX17, RPS27A, NDUFV1, LAMA1, LAMA3, LAMA5, ATP4A, ATP4B, SERPING1, TSPAN3, TSPAN1, TSPAN8, HSP90AA1, HSPA5, HSPA8, HNRNPDL, RPN2, GCG, RPS4X, SLC25A6, SLC25A5, RPS7, RPS6, RPS5,
RPS3, RPS2, VDAC2, RPS9, RPS8, RPSA, RPL28, RPL27, RPL26, RPL21, RPL22, ACSL5, COL3A1, SLC1A5, CEACAM5, CEACAM7, CEACAM6, STX17, GOT2, AHNAK2, ACTA2, PEA15, MGAT4B, TPT1, MYH9,
PHF11, APLP2, CAPN1, GPX2, LRRC75A, EIF4B, SND1, RPL10A, USP1, ALDOA, FBL, ITGA6, CRTAP, CFB, VMP1, ERGIC1, ENTPD6, GCNT3, LPCAT3, SEC61A1, DDIT3, DDIT4, ATP5F1C, NPC2, BTG1,
PSMB8, PSMB4, PSMB1, SELENOF, CHMP4B, MTCH1, TIAL1, MCL1, ODC1, FKBP1A, ACSS2, WNT2, PCNA, ILF3, ILF2, PPT1, GBX2, TMC5, LAMB2, MPHOSPH8, SAMD4B, TIMP1, XRCC5, CYFIP1, SERPINB1,
KLHDC2, KLHDC3, MMS19, ABLIM1, RAB6A, GDI1, HGSNAT, SERF2, COX5A, COX5B, PDXK, ADIPOR1, TPD52L2, PLOD3, APEH, TUBA1A, ALDH3A1, RTF2, EXOSC10, CALU, DHX29, PPA1, TLE5, INTS11, PDHA1,
SEL1L3, RGS5, FAT1, H1-4, SLC38A1, SLC38A2, HNRNPAB, HNRNPA3, CTSC, CTSZ, UBA2, GLUL, ACOT13, MUCL3, BLTP2, CACTIN-AS1, SYNGR2, USP11, UBAC2, SYNPO2, PLD3, SCNN1A, PPIF, NAA50, TDP2,
RRM1, DCTN2, DCTN1, RPS4Y1, ITGB1, ITGB4, MAP3K20, C1QBP, SNRNP200, HERC2, LRP5, MAP4, YY1AP1, AARS1, TUG1, MUC4, RELA, HDGF, FAM168B, DYNLL1, GPS1, GLO1, ZFP90, DNASE1L1, SNORD1C,
SFRP2, COL6A1, WBP2, COL6A2, MORF4, DNPEP, P2RX5, ZCCHC14, DST, DSP, CAPZA2, AP2B1, COMT, LTA4H, SOD2, SOD1, VWA1, SERPINA3, MUC17, RAB5C, OGT, RIC8A, RPS27, RPS25, RPS23,
RPS21, RPS28, RPS29, CHMP1A, COX6A1, PEBP1, CBX3, PFKP, SSR1, SSR2, SSR4, HM13, OXA1L, CHURC1, BCL2L1, TMED2, BAIAP2L1, HNRNPU, TMED9, HNRNPM, HNRNPD, CD55, MFSD11, GTF3C5, TP53I13,
OTUB1, DCAF7, OAZ2, OAZ3, DVL3, TMEM69, PDXDC1, WDR46, MCAM, ITM2B, KLF6, KLF5, PHGDH, NUP210, ECH1, CDHR5, NOX1, HSPA1B, LAPTM4B, GPBP1, MAT2A, POM121, GATAD2A, S100A10, S100A14,
S100A16, EHF, HSD17B12, MT2A, PSMD8, PSMD4, PSMD3, PSMD2, COPS7B, ATIC, UBE2L3, PLAT, PMM2, SMAD3, PNN, SYPL1, IGFBP7, IGFBP5, VIL1, ASAP2, PLSCR1, CCL21, CUX1, CSNK1A1, RAP1B,
LDLR, TFG, MARCKS, FOXH1, STAT6, KRT7, PHC2, H2AZ1, GRK2, GLB1, ATP5F1D, MPZL1, SLC40A1, TM9SF4, TM9SF3, TM9SF2, SPATS2L, ACAA2, ACAA1, ARIH2, LAD1, CLK1, CYBA, PSMA3, KARS1,
ATP5IF1, MGST3, CBLIF, DMBT1, PMEPA1, PPDPF, MYL12B, ABHD2, GTF3A, PTPA, AK2, NOC2L, SEC11A, ERP29, MAEA, IPO5, CMPK1, RAD21, MST1, FUT8, STARD10, ETS2, MGAT1, MGAT5, IRF2BP2,
UBAP2L, JUN, JUP, LTAP1, CTNND1, RNF220, TMX2, APOL3, LCP1, ATP6V0C, ALDH2, PARP1, CD81, BRI3, PTBP3, ARL6IP5, ARL6IP1, RCC2, SPTLC1, PRKAR1A, TMEM45B, TK1, LY6G5B, UQCRH, ATP6V0D1,
GPNMB, PSMA1, PSMA5, UBR4, NCKAP1, CLPTM1L, TGM2, EIF3I, EIF3K, EIF3A, EIF3E, DNAJB1, DNAJB6, GREM1, SAE1, COL12A1, CHIA, ANXA5, ANXA4, ANXA6, PMS2, CDC20, RPL35A, VPS35, THY1,
TARDBP, GPRC5A, BANF1, IL32, HYOU1, DDX56, GNB2, IL18BP, CLN3, DEPP1, HNRNPH1, HNRNPUL1, TXN, ANPEP, EI24, LPP, GALNT3, KIF1C, ZFP36, COPB1, CTDSP2, EIF4EBP2, SPINT1, NOLC1, CIRBP,
PRDX6, PRDX3, PRDX2, CSTB, IFI27, SEC16A, GALE, RHOC, RHOB, HIGD1A, NPR3, HOXB9, EIF2S1, ECHS1, ENG, SET, TMED10, LTBR, PRSS23, TP53, RNASE9, TOMM20, TOP2B, ECPAS, SDC1,
SNRNP70, IDH3B, TXNDC12, CNDP2, ENC1, FLOT1, MACC1, NDUFB8, RBM39, GPA33, GAD1, C12orf43, NPDC1, CIZ1, TPP1, MYL9, SUMF2, ATP2A2, RNF114, MLF2, CFLAR, DNAJA1, MYO1D, MYO1C, LGALS9,
LGALS3, TRNT1, TAX1BP1, BMP4, CHD4, TTC3, ZFP36L2, ADH5, REPIN1, DBNL, B3GNT3, AAMP, PTK2, DDX21, FBLIM1, PTCD3, SLC44A3, SLC44A4, MUC20, TPX2, MISP, ACTR3, GDE1, NAPA, LARP1,
CDKN1A, TMEM123, SLC35B2, SEC24C, COPZ1, RUVBL2, ENSA, TFRC, YY1, CCDC39, COPG1, MAGED2, HMGN1, KCNE2, HEPH, RGPD4, RAB2A, ETNK1, CA12, RAB25, TPM4, TPM3, TJP2, CCT6A, VARS1,
SMCR8, CD151, HPGD, MKI67, RPL38, RPL39, RPL35, PLPP2, SDF4, SENP5, GFPT1, SARS1, FCGRT, TRA2B, TSC22D3, TSC22D2, CA9, IARS1, COXFA4, NDUFA9, EIF6, ANKRD10, MYD88, SDCBP, CSE1L,
MARCKSL1, EBNA1BP2, SLC39A1, SLC39A7, TMEM63A, RBM5, RBM4, RBM3, HEXA, CA1, UFC1, VAMP3, PLEKHB2, CORO1B, CORO1A, FLII, PLXNB2, LITAF, CCT2, CCT4, ASPH, CTNNB1, WNK1, ACIN1, ATP1B3,
SNX5, SELENOW, ADH1B, ADH1A, CNN2, EIF5B, EIF5A, SH3BGRL3, APEX1, LRPPRC, NSMF, FDPS, MACF1, TNC, HP1BP3, DRAP1, AP3D1, CDC42, YLPM1, NUDT4, LARS1, KTN1, ARHGAP32, HIF1A, ABCF1,
RNF43, NCOR1, LRRC59, AP1M2, MT-ATP8, PSMC2, PSMC3, IGKV1-5, PHB2, MATR3, ATG13, WTAP, ZBTB45, PPP1R1B, ZNF816, RNPS1, DYNC1H1, CCNB1, TPD52, LAMC3, LAMC1, MDH1, SRP14, IRAK1, SERPINE2,
PDLIM1, PDLIM3, RTN4, RTN3, PKP3, PKP2, RAB10, RAB1A, UGP2, NECTIN2, EHD1, SYDE2, UGT1A1, MUC6, DNASE1L3, FABP1, PRMT5, NEK10, MLXIP, AKR1C3, JUNB, CELF1, DDB1, N4BP1, GNL3,
MTDH, H1-10, CLU, COQ8A, LMAN2, IFITM3, ADGRE5, SLC26A6, ARFGAP2, SQOR, PAICS, PTMAP7, UHMK1, IMPDH2, LCE1D, JTB, IMMT, SEPTIN9, SEPTIN7, SEPTIN2, YARS1, KDELR2, KDELR1, PLEC, NFE2L1,
ARAP2, CYB5R3, TGOLN2, INHBB, MALL, GOLGA4, DNM2, TRAP1, RNF10, COL4A2, COL4A1, COX4I1, XPNPEP1, MYBL2, TUFM, MBNL1, NDRG2, SRSF5, SRSF1, SRSF3, SRI, SF3B3, EIF2AK1, TALDO1, AKAP1,
EIF2A, CDK5RAP3, PMPCB, PMPCA, GUK1, MEP1A, CARS1, ERBB2, ERBB3, SMPDL3A, NDUFS2, CLTC, CPNE1, DNMT3A, EFHB, IFITM2, RTCB, ATP6AP1, OR4N4, RBBP7, SECTM1, NARS1, GSPT1, NAMPT, COX7C,
MPRIP, LRFN4, OAS1, UBAP1, RPS12, RPS15, PTPRF, C5orf52, LTBP4, RAB11A, CLDN2, CLDN7, MRFAP1, IRF2, IRF7, DHCR24, GUSB, LRP10, MAZ, ARF6, SMARCA4, MRPL3, APMAP, PTP4A1, PA2G4,
POLR2E, POLR2A, ANKHD1, WASHC1, PEPD, SGK1, ACP2, HLA-DRA, VAT1, CDK4, PRKCA, ILK, NSF, ERRFI1, MYH14, PGD, IVNS1ABP, IFRD2, ADAR, CAPRIN1, CREBZF, APOBEC1, FAU, RSRP1, OAT,
CFTR, PCBP2, PCBP1, TRMT1, CREB3L1, TRIR, MYOF, CNOT1, CNOT6, SLC12A7, SLC12A2, GKN2, NELFCD, ATP5PB, PSME3, TAGLN2, ZMYND8, CLSTN1, S100P, PABPC4, PPME1, POLD2, ID3, GSTK1, RRBP1,
SERBP1, SH2B1, CYB5B, POR, ST3GAL4, RBM42, PPM1G, CYP2S1, C3, CS, PPP1CB, SRP9, ZYX, NUCB1, SRPRA, PPP2CA, ARPC3, ARPC2, ARPC5, ITPR3, NCLN, HSBP1, MGLL, MUC3A, COPA,
COPE, SFPQ, PALLD, RBMS1, NPIPB3, SLC35A2, LTF, COASY, CRYBG1, IQGAP1, CST3, CYCS, DDX3X, GPX1, MYC, HADH, CCND1, CCND2, TAF15, FH, LAMA4, CCN1, ABHD14B, MAGI1, SERPINA1,
CYC1, SCAMP2, THBS1, DSTN, GOLM1, SCP2, HSPA4, HSPA9, FOXC1, SHROOM3, RPN1, ZNF600, TMSB4XP4, SEPHS2, PRELID3B, KIF5B, VDAC1, RPL29, RPL24, RPL23, NEURL1, TFF1, TFF2, TMPRSS4, F11R,
CCNL2, NOMO1, SLC2A3, SLC2A1, CEACAM1, SF3B1, SF3B2, MCRIP2, ADD3, FMOD, IK, STMN1, ELOVL1, DUSP6, DUSP1, TMEM106C, SPCS2, BZW2, ZG16, GPR35, CD300LF, CAPN2, PRRC2C, TBC1D3P2, TKFC,
CLDN18, FKBP4, FKBP9, SNU13, GPX4, SPTAN1, EIF4H, BGN, GBP2, APH1A, STAT1, SUCLG1, ATRN, CAVIN1, ITGA3, ITGA5, ITGAV, IGF2R, CFH, CFD, AAAS, AAGAB, GSDMD, DLGAP4, PTPN18,
CHMP3, RPL36AL, HOXA10, JPT1, MPDU1, PECR, BHLHA15, DAG1, ETHE1, FCER1G, PSMB7, PSMB5, PSMB3, PSMB2, VPS13D, TMEM165, FOXN3, TAP1, TAP2, PHAX, ST7, TEX28, NBL1, SMPD4, TTC27,
SORBS1, BCLAF1, RPL17P9, EPB41L1, EPB41L2, ACSS1, PCNP, DKK1, C14orf119, DENND2D, SAFB, ADAM15, CDC37, DYNC1I2, LAMB1, LAMB3, MGA, MGP, JPT2, CDC42EP1, ABI1, C4B, KCNA5, ZDHHC3, PLA2G2A,
BACC1, REG1B, MRGPRF, KLHDC4, SPATA17, HLA-G, HLA-F, SLC7A1, ZNF410, RASA3, TRMT112, TSPAN13, SYNCRIP, ALG2, INSL5, SLA, AZIN1, POC1B, USP9X, KCTD12, SLC25A37, SLC25A39, SLC25A38, STOM, NPLOC4,
SSRP1, NSD2, ALDH3A2, ANAPC1, ANAPC2, ANAPC5, PSMD14, PSMD11, PSMD13, NHSL3, EEF1A2, NUP62, DCXR, DPH2, PAM, DCC, ARCN1, CD247, CALCOCO1, CALCOCO2, RGS1, RGS2, CD27, MRPS2, IFI30,
LSM4, TMEM242, AKR7A2, H1-3, H1-5, CAB39, FAM27C, SMARCC2, LHX2, BLOC1S1, YBX3, CDIPT, NCOA4, NCOA5, SREK1, ERH, FBN1, EEPD1, FRYL, IDI1, NID1, HNRNPA0, HOXA7, CTSH, CTSK,
CTSE, PDPN, PWP1, PHF23, RPAIN, IP6K2, MYO15B, USP10, CRKL, SLC35E2B, FXR1, RHBDD2, KLC4, CHCHD3, TSPYL1, SI, NDE1, NUDC, DEFA6, GSTA2, SIGLEC14, PLPBP, AGAP4, YWHAH, YWHAG,
DOCK1, TNFRSF12A, RUSC1, PPIG, PI3, AMN, AMT, EPHA2, ARL2, TF, TG, TAPBPL, CYP3A5, SRSF11, RWDD2B, SLC4A2, ITGB5, SLC37A1, USP36, FGA, RNASEH2C, MAOA, HNRNPR, HNRNPL, GOLGB1,
GADD45B, MKNK2, LRP4, MAP7, HLA-DQA2, MAPKAPK5, PEF1, TRAPPC1, GDAP2, NADSYN1, UBTF, CDCA8, KLK6, COPS6, COPS5, SST, SSB, UGDH, EGR1, INF2, CEMIP, AADAC, WBP1, TGFB1I1, MRPL16,
MRPL18, KDSR, NFKB1, NSA2, BAP1, UBE2J2, MTUS1, BMS1, DSE, CAPZA1, TRPC4AP, PVR, OCIAD1, SH3GLB2, CHERP, MYADM, KIAA0753, EFHD2, MS4A1, DSC2, RANGAP1, ISLR, CARS2, MAPK1, CCL19,
ANP32B, ANP32CP, ANP32A, NEDD8, LMOD1, COX6C, BUB3, NASP, SLC35H1, HCLS1, AUP1, RABAC1, RPS26, ATRX, PREB, GLG1, STAMBP, KIAA2013, EMP2, EMP1, CCDC25, VHL, UBE2G2, WDR6, DIAPH1,
SNX32, ATP6V1E1, KRTCAP2, MAB21L2, HSD17B2, HSD17B4, HTATIP2, SLC29A1, CBX5, ERCC3, PFKM, PFKL, SSR3, APOC3, FASTK, TBC1D9B, CREG1, CKAP5, PCMT1, CPA2, TMEM50A, TMED5, TMED3, FASN, CD52,
CD53, H4C5, H4C8, H4C13, CTBP1, CTBP2, GTF3C1, NAXD, SH3BGRL, SERINC1, SERINC3, RPS6KB2, TPSB2, POLR3E, POLR3H, HOXD1, RBCK1, ELAPOR1, FBP1, AD
